Organism: Macaca mulatta
Source: Gene Ontology annotations
Aspect: biological process
Evidence codes: IBA biological aspect of ancestor; IEA electronic annotation

Genes annotated directly (1):
- GPD2: involved in, IBA; IEA

GO term: glycerol-3-phosphate shuttle
The process of transferring reducing equivalents from NADH in the cytosol into the mitochondria via glycerol-3-phosphate. Cytosolic glycerol-3-phosphate dehydrogenase uses NADH to convert dihydroxyacetone phosphate (DHAP) to glycerol-3-phosphate (G3P) in the cytosol; G3P then diffuses into the mitochondria where mitochondrial glycerol-3-phosphate dehydrogenase uses FAD to convert G3P back to DHAP; the electrons on the reduced FADH2 are then available for use in the electron transport chain, and DHAP returns to the cytosol to complete the cycle.
Identifier: GO:0006127
Synonyms: glycerol phosphate shuttle; glycerophosphate shuttle
Parent terms: is a NAD+ metabolic process
